Organism: Homo sapiens
Source: miEAA, NPInter precursor

microRNAs (2):
hsa-mir-320a, hsa-mir-98

microRNA set: NONHSAG032704
